microRNA set: IRF2BPL
Species: Homo sapiens
Database: miEAA, NPInter mature

microRNAs (3):
- hsa-miR-615-3p
- hsa-miR-323a-3p
- hsa-miR-124-3p
